Organism: Xenopus tropicalis
Source: Gene Ontology annotations
Aspect: cellular component
Evidence codes: IEA electronic annotation

Genes annotated directly (3):
- kansl1 (KAT8 regulatory NSL complex subunit 1): part of, IEA
- kansl1l (KAT8 regulatory NSL complex subunit 1 like): part of, IEA
- LOC100491917 (KAT8 regulatory NSL complex subunit 1): part of, IEA

Further genes annotated to more specific terms (29):
- brd8 (bromodomain containing 8)
- mbtd1 (mbt domain containing 1)
- meaf6 (MYST/Esa1-associated factor 6)
- phf20l1 (PHD finger protein 20 like 1)
- msl1 (male-specific lethal 1 homolog)
- msl3 (MSL complex subunit 3)
- ruvbl1 (RuvB like AAA ATPase 1)
- msl2 (MSL complex subunit 2)
- trrap (transformation/transcription domain-associated protein)
- ep400 (E1A binding protein p400)
- epc2 (enhancer of polycomb homolog 2)
- kansl3 (KAT8 regulatory NSL complex subunit 3)
- kansl2 (KAT8 regulatory NSL complex subunit 2)
- LOC100145162 (E1A-binding protein p400)
- dmap1 (DNA methyltransferase 1 associated protein 1)
- yeats2 (YEATS domain containing 2)
- ruvbl2 (RuvB like AAA ATPase 2)
- epc1 (enhancer of polycomb homolog 1)
- kat8
- phf20 (PHD finger protein 20)
- kat5
- actl6b (actin like 6B)
- wdr5 (WD repeat domain 5)
- actl6a (actin like 6A)
- mrgbp (MRG/MORF4L binding protein)
- morf4l1 (mortality factor 4 like 1)
- mcrs1 (microspherule protein 1)
- ing3 (inhibitor of growth family member 3)
- actg1 (actin gamma 1)

GO term: H4 histone acetyltransferase complex
A protein complex which is capable of H4 histone acetyltransferase activity.
Identifier: GO:1902562
Parent terms: is a histone acetyltransferase complex
Child terms with annotated genes: H4/H2A histone acetyltransferase complex (20); NSL complex (10); MSL complex (4)
